GOCC_SECRETORY_VESICLE
Mus musculus, MSigDB 2026.2.Mm, GO cellular component

secretory vesicle

Exact source: GO:0099503

Members (820):
Rnpep Atp8b3 Klk11 Abcc9 Defa28 Bdnf Trh Myh10 Sytl4 Eqtn Acp3 Kirrel3 Itpr1 Chga Slc17a9 Sypl1 Spag11a Pramel1 Klk1b16 Fas Cma1 Lyzl6 Anxa4 Knl1 Ly6k
Iqcf1 Slc17a5 Sh3gl2 Crh Tssk2 Snca Atp6ap1 Unc13b Cct6a Slc35g2 Psmc2 Rcbtb2 Atp6v1b1 Gnai3 Psmc1 Fgg Defa31 Atp6v0a4 Txndc8 Ap2b1 Bcl2l1 Glipr1l1 Zpbp2 Sema4c Sv2a
Slc40a1 Tgfb1 Ap2m1 Vps45 Col1a1 Syt5 Lypd4 Defa25 Lamp5 Shh Psmd13 Sugt1 Gars1 Doc2a Trappc4 Abca12 Atp6v1e1 Cpap Stx12 Gnao1 Sycn Klk1b24 Spaca5 Gad2 Slc17a8
Septin1 Atp6v1c1 Cbarp Dcxr Csnk2a2 Avp Arpc2 Pick1 Rac1 Oprd1 Defa24 Hps4 Plat Itgb1 Map6 Arc Arl13b Spaca6 Sv2b Prkaca Slc6a2 Stx7 Klk1b21 Aph1a Prss39
Mal2 Defa30 Syn3 Psmc5 Rab13 Svop Gnal Moxd1 Rab10 Itpr3 Nlrp5 Crisp1 Syngr3 Vamp3 Spx Sprr2i Vti1a Atp6ap2 Ncstn Reg3g Prss55 Elane Lrguk Spag17 Ppfia2
Arsa Dgki Vamp1 Snx10 Dynlt4 Tmem230 Rab4a Gabbr1 Dnase1 Syt8 Rab37 Usp8 Tmem184a Syt9 Mroh2b Apc Fabp9 Calm1 Hcrt Atp6v0c Gm14569 Cln3 Adrm1b Exoc4 Btbd8
Ngf Clta Rab11b Syt2 Plcb2 Slc18a1 Aqp1 Cav1 Morn2 Entpd1 Itgb2l Dtnbp1 Eppin Ndufb11 Sytl2 Ecrg4 Ap3s1 Spaca7 Slc30a5 Rph3al Klk14 Adam10 Slc6a5 Htr7 Lnpep
Defa41 Defa40 Sgta Zp3r Srpk2 Prss58 Dnmbp Rab3a Bsg Phaf1 Prss37 Tmed9 Ap1b1 Atr Spata16 Mfge8 F8 Hexa Wdr7 Cadps Moxd2 Slc8a3 Slc35d3 Uchl5 Kit
Grin2b Gns Spag8 Golga1 Fstl3 Tmprss12 Syt3 Pebp1 Dnajb3 Faf1 Gnat3 Atp6v0a1 Rab6a Fsip1 Clpsl2 Ppfia3 Scgb1a1 Atp6v1f Slc9a8 Olfm4 Ap2a1 Ap3m2 Myh9 Actl9 Prrt1
Ap2s1 Hilpda Slc6a9 Lrp1 Dbh Prrt2 Dmd Reep6 Dpysl3 Rab2b Tmem225 Lyz2 Dlg4 Ap2a2 Atp8a2 Mtmr2 Wfs1 Rab4b Cyb561 Cimip4 Otof Vamp2 Ccdc91 Syt4 Rab12
Ncs1 Adrb1 Syn1 Fam209 Syngr1 Ctsl Slc11a1 Serpine2 Vdac2 Tmed2 Rabac1 Iqub Ift74 Gkn1 Atp6v1d Anp32e Dvl1 Atp6v1e2 Gria2 Atp6v0a2 Tgfb3 Gpr151 Cops5 Sun1 Adrb2
Iqcf5 Mmrn1 Cxadr Adam2 Picalm Psmd14 Atp2b1 Psmd6 Cartpt Madd Defb22 Dmbt1 Slc4a8 Abcc4 Resp18 Slc2a8 Ctsh Syt7 Klk8 Dbi Septin12 Rph3a Mpo Slc35f1 Spaca1
Fzd8 Apold1 F5 Angptl6 Ift20 Pcsk5 Fam170b Prkg1 Srgn Gipc1 Dlg2 Erc1 Fndc3a Penk Marcksl1 Calcr Vps13b Pla2g1b Ghrhr Spam1 Calr4 Snap23 Prss40 Stxbp5l Fstl4
Grin2a Spesp1 Pam Klk1b27 Cfap65 Padi6 Tex101 Sytl1 Oprk1 Iqcf4 Cplx3 Sprr2a1 Slc30a3 App Pla1a Bbs9 Baiap2 Camp Vps13c Defa5 Brca2 Stx1a Gip Mycbpap Pf4
Synpr Myrip Rab2a Tmprss4 Lamp1 Ddc Lypd11 Nppc Anxa3 Rab35 Pak2 Pcsk4 Treml1 Tssk4 Baiap3 Osbp2 Adam15 Kcnc4 Cd177 Cabp1 Spata1 Serpine1 Stxbp3 Tgfb2 Syngr2
Rab26 Unc13c Lgi3 Igfbp3 Notch1 Syt1 Syn2 Bace2 Tor1a Syt13 Slc5a7 Sftpc Dld Acr Mctp2 Hip1 Capza3 Tmed10 Pnliprp2 Sec22b Actn1 Tmem95 Cyp19a1 Klk7 Stxbp5
Ctsg Kcnq1 Calm3 Cpe Tssk1 Mta1 Psmd1 Prtn3 Klk15 Psmd11 Tsks Epha5 Semg1 Psmd3 Stx6 Psmc3 AY761185 Trim9 Cck Tmem163 Rab5b Mme Sparc Vti1b Dnm1l
Slc10a4 Ang4 Stxbp2 Map4 Dcst1 Vamp8 Syt15 Rnf112 Npy Defa35 Adcyap1 Cfp Lrpprc Atp6v1g2 Septin8 Tac1 Pde4b Fga Slxl1 Sphk1 Reg3b Atp8a1 Mctp1 Ica1 Cuzd1
Ppbp Skil Snap91 Tcirg1 Scamp1 Ogt Syt11 Tcp11x2 Snapin Nkd2 Mt3 Vezt Tuba8 Kcnk9 Tmem210 Klk1b11 Trim36 Reg1 Nos1 Defa27 Rab3d Grp Slc9b2 Ins1 Psmd12
Thbs1 Defa21 Atp8b5 Vps13a Sypl2 Rpap3 Klk1b9 Cyp51 Ssh2 Racgap1 Ncf2 Defa20 Slc6a7 Phf24 Klk13 Rap1b Akap7 Igf1 Znrf1 Omp Lrrk2 Psmd7 Snap25 Doc2b Mylk2
Ntf3 Pomt1 Napa Pkdrej Spata31 Calm2 Pi4k2a Unc13a Dmxl2 Cdc42 Tmem63b Tbc1d21 Clca1 Defa22 Tbxa2r Rab3c Car4 Sprr2e Vdac1 Hexb Klk1b26 Rnd2 Tekt3 Kcnj11 Gria1
Rab5c Il4i1 Slc17a6 Sh3glb1 Cdk16 Psmd2 Spag6l Capn11 Cabs1 Rab14 Atp6v0e2 Scg5 Amph Aqp2 Slc18a3 Stx16 Klk1b5 Bicd1 Akt2 Psmc4 Abhd2 Septin5 Slc6a17 Defa17 Scg3
Dnm1 Bmf Syndig1 Bsn Gabra2 Il1b Hspa8 Ins2 Serpini1 Napsa Ptpn5 Ece1 Ptprn2 Exoc3 Atg9a Defa23 Akap3 Stxbp1 Syt17 Klk1 Defa26 Klk4 Snap29 Klk1b8 Itpr2
Dctn1 Atm Defa39 Unc13d P2rx2 Pla2g10 Sptbn2 Pdyn Rab5a Pomc Cttnbp2 Ntf5 Adcy3 Psmc6 Tcp11 Gpx5 Chgb Slirp Oxt Nsf Drd2 Stk31 Tff3 Atp6ap1l Acrbp
Bpifa2 Selp Nudt1 Prl Hyal5 Clk3 Acrv1 Tnf Sst Wbp11 Tmem190 Cypt1 Dynll1 Fgb Slc18b1 Spaca7b Hspd1 Cep131 Slc2a4 Gnb2 Ct55 Htr1d Ace3 Psmd8 Zg16
Sytl3 Try5 Ghrl Ptprs Clip2 Creb3l4 Rab11a Ube3a Dlg1 Atp6v1b2 Defa34 Catsper3 Atp7a Hyal3 Klk1b4 Cav2 Sh3gl3 Ccdc62 Smpd1 Rab7 Slc2a3 Npff Pdia3 Ston1 Lyz1
Ccdc136 Cltc Gcg Trip11 Anxa11 Lypd10 Slc17a7 Bloc1s6 Ap3s2 Pate4 Ppt1 Enkur Izumo1 Ift88 Vdac3 Bace1 Disc1 Ptprn Ssx2ip Edn1 Cox5b Psen1 Syp Catsper4 Slc18a2
Kif1a Pla2g4a Crhbp Defa3 Calr Plcz1 Bin1 Dcst2 Actrt1 Sytl5 Ica1l Myo5a Ctnna1 Rp2 Gck Npy1r Adam8 Slc22a2 Gp2 Th Syt6 Gnai2 Exoc3l Syt12 Rab11fip5
Brsk1 Cadm1 Park7 Septin14 Mff Dnajc5 Grin1 Ebag9 Cltb Sftpb Syngr4 Thbs2 Kif3c Prkn Pcsk1n Myo5c Atp6v1a Spaca3 Tmco2 Caps2 Cel Septin4 Rab3b Iqsec1 Klk1b3
Abca3 Gh Tprg1l Ltf Krtdap Sod1 Cfap119 Slc30a8 Atp6v0d1 Kif1b Sprr2d Trpm7 Adrm1 Tcp1 Cd46 Clu Actl7a Atp6v1g1 Spink5 Cylc1 Rab27a Klk1b22 Zpbp Pcsk1 Tafa4
Prss51 Dpep3 Itga1 Vps33b Scamp5 Atp6v1h Abcc8 Spaca9 Pcsk2 Defa2 Morn3 Spaca4 Klk1b1 Izumo3 Vwf Loxl1 Lamp2 Prss57 Hap1 Rap1a Psen2 Defa38 Scnn1a Septin6 Spink2
Calca Cops4 Calcrl Lamp3 Svs3a Flot2 Anxa5 Dkkl1 Gal Slc30a2 Klk5 Dennd4c Stx3 Ndel1 Crcp Clcn3 Rab27b Tex22 Astl Syt10 Hgs Atp6v1g3 Sri Stx4a Cracr2a
Ston2 Fam220a Abcg2 Sprr2a3 Slc9a4 Slc32a1 Anxa7 Cacna2d1 Sbds Rogdi Vps37a Sv2c Atp2c1 Scg2 Lyzl4 Serpina5 Vegfa Gng7 Borcs5 Ccl28
